# pyruvate, phosphate dikinase activity

Organism: Arabidopsis thaliana
Source: Gene Ontology annotations
Aspect: molecular function
Evidence codes: EXP inferred from experiment; IEA electronic annotation

Catalysis of the reaction: ATP + phosphate + pyruvate = AMP + diphosphate + 2 H+ + phosphoenolpyruvate.

Genes annotated directly (1):
- PPDK (pyruvate orthophosphate dikinase): enables, EXP PMID:21414960; EXP PMID:21883547; IEA

Identifier: GO:0050242
Parent terms: is a phosphotransferase activity, paired acceptors
